Organism: Homo sapiens
Source: miEAA, GO Annotations indirect mature

microRNAs (247):
hsa-miR-106b-5p, hsa-miR-10a-5p, hsa-miR-1183, hsa-miR-1185-5p, hsa-miR-1207-5p, hsa-miR-122-5p, hsa-miR-1224-5p, hsa-miR-1228-5p, hsa-miR-122b-5p, hsa-miR-124-3p, hsa-miR-1258, hsa-miR-125a-3p, hsa-miR-1265, hsa-miR-1267, hsa-miR-1273h-3p, hsa-miR-128-3p, hsa-miR-1288-5p, hsa-miR-129-5p, hsa-miR-1294, hsa-miR-1295b-3p, hsa-miR-1304-5p, hsa-miR-130a-3p, hsa-miR-130b-3p, hsa-miR-130b-5p, hsa-miR-132-3p,
hsa-miR-1321, hsa-miR-140-5p, hsa-miR-142-3p, hsa-miR-145-5p, hsa-miR-146a-5p, hsa-miR-147a, hsa-miR-150-5p, hsa-miR-155-5p, hsa-miR-15a-3p, hsa-miR-17-5p, hsa-miR-1827, hsa-miR-18a-3p, hsa-miR-18a-5p, hsa-miR-18b-5p, hsa-miR-19a-3p, hsa-miR-19b-3p, hsa-miR-203a-3p, hsa-miR-203b-3p, hsa-miR-20a-5p, hsa-miR-20b-5p, hsa-miR-2115-5p, hsa-miR-216a-3p, hsa-miR-218-5p, hsa-miR-221-5p, hsa-miR-223-3p,
hsa-miR-2392, hsa-miR-2467-3p, hsa-miR-25-3p, hsa-miR-26a-1-3p, hsa-miR-26a-2-3p, hsa-miR-26b-5p, hsa-miR-296-5p, hsa-miR-301a-3p, hsa-miR-301b-3p, hsa-miR-302a-3p, hsa-miR-302b-3p, hsa-miR-302c-3p, hsa-miR-302d-3p, hsa-miR-302e, hsa-miR-30a-5p, hsa-miR-30b-5p, hsa-miR-30c-5p, hsa-miR-30d-5p, hsa-miR-30e-5p, hsa-miR-3120-5p, hsa-miR-3121-3p, hsa-miR-3150b-3p, hsa-miR-3164, hsa-miR-3166, hsa-miR-3176,
hsa-miR-3183, hsa-miR-3198, hsa-miR-32-5p, hsa-miR-335-5p, hsa-miR-33a-3p, hsa-miR-342-3p, hsa-miR-34a-5p, hsa-miR-34b-3p, hsa-miR-3605-5p, hsa-miR-363-3p, hsa-miR-3650, hsa-miR-3664-5p, hsa-miR-3666, hsa-miR-367-3p, hsa-miR-367-5p, hsa-miR-3674, hsa-miR-3678-3p, hsa-miR-3679-5p, hsa-miR-3681-3p, hsa-miR-3714, hsa-miR-372-3p, hsa-miR-373-3p, hsa-miR-378a-5p, hsa-miR-381-5p, hsa-miR-3910,
hsa-miR-3911, hsa-miR-3915, hsa-miR-3922-3p, hsa-miR-3934-5p, hsa-miR-4254, hsa-miR-4279, hsa-miR-4280, hsa-miR-4295, hsa-miR-4309, hsa-miR-431-5p, hsa-miR-4316, hsa-miR-4325, hsa-miR-4326, hsa-miR-4421, hsa-miR-4446-3p, hsa-miR-4453, hsa-miR-450a-5p, hsa-miR-4510, hsa-miR-4522, hsa-miR-4524b-3p, hsa-miR-4538, hsa-miR-454-3p, hsa-miR-4635, hsa-miR-4638-5p, hsa-miR-4649-3p,
hsa-miR-4649-5p, hsa-miR-4654, hsa-miR-4656, hsa-miR-4680-5p, hsa-miR-4689, hsa-miR-4693-5p, hsa-miR-4700-3p, hsa-miR-4717-5p, hsa-miR-4722-5p, hsa-miR-4723-3p, hsa-miR-4735-3p, hsa-miR-4736, hsa-miR-4737, hsa-miR-4739, hsa-miR-4753-3p, hsa-miR-4756-5p, hsa-miR-4757-5p, hsa-miR-4762-5p, hsa-miR-4763-3p, hsa-miR-4769-5p, hsa-miR-4771, hsa-miR-4784, hsa-miR-484, hsa-miR-486-3p, hsa-miR-5009-3p,
hsa-miR-500a-5p, hsa-miR-501-5p, hsa-miR-503-3p, hsa-miR-504-3p, hsa-miR-506-3p, hsa-miR-506-5p, hsa-miR-513a-5p, hsa-miR-516a-3p, hsa-miR-516b-3p, hsa-miR-518a-5p, hsa-miR-519a-3p, hsa-miR-519b-3p, hsa-miR-519c-3p, hsa-miR-519d-3p, hsa-miR-520a-3p, hsa-miR-520b-3p, hsa-miR-520c-3p, hsa-miR-520d-3p, hsa-miR-520e-3p, hsa-miR-526b-5p, hsa-miR-527, hsa-miR-548av-3p, hsa-miR-548g-3p, hsa-miR-552-3p, hsa-miR-5589-3p,
hsa-miR-5690, hsa-miR-5699-3p, hsa-miR-5701, hsa-miR-5704, hsa-miR-574-5p, hsa-miR-578, hsa-miR-603, hsa-miR-605-5p, hsa-miR-6127, hsa-miR-6129, hsa-miR-6130, hsa-miR-6132, hsa-miR-6133, hsa-miR-615-3p, hsa-miR-627-3p, hsa-miR-628-5p, hsa-miR-629-3p, hsa-miR-635, hsa-miR-636, hsa-miR-640, hsa-miR-644a, hsa-miR-651-3p, hsa-miR-651-5p, hsa-miR-6510-3p, hsa-miR-653-5p,
hsa-miR-655-5p, hsa-miR-665, hsa-miR-6720-3p, hsa-miR-6721-5p, hsa-miR-6729-5p, hsa-miR-6730-5p, hsa-miR-6731-3p, hsa-miR-6741-3p, hsa-miR-6744-3p, hsa-miR-6748-5p, hsa-miR-6759-5p, hsa-miR-6769b-3p, hsa-miR-6774-5p, hsa-miR-6780a-3p, hsa-miR-6784-5p, hsa-miR-6790-3p, hsa-miR-6793-5p, hsa-miR-6808-5p, hsa-miR-6817-3p, hsa-miR-6820-3p, hsa-miR-6821-3p, hsa-miR-6836-5p, hsa-miR-6858-5p, hsa-miR-6867-5p, hsa-miR-6873-3p,
hsa-miR-6878-3p, hsa-miR-6881-3p, hsa-miR-6888-3p, hsa-miR-6888-5p, hsa-miR-6893-5p, hsa-miR-7110-3p, hsa-miR-7111-3p, hsa-miR-7150, hsa-miR-7158-3p, hsa-miR-7162-5p, hsa-miR-764, hsa-miR-7855-5p, hsa-miR-7977, hsa-miR-8055, hsa-miR-8073, hsa-miR-8485, hsa-miR-892c-5p, hsa-miR-92a-3p, hsa-miR-92b-3p, hsa-miR-93-5p, hsa-miR-940, hsa-miR-99a-5p

microRNA set: response to interferon-beta (GO:0035456)
